Organism: Macaca mulatta
Source: Gene Ontology annotations
Aspect: cellular component
Evidence codes: IBA biological aspect of ancestor; IEA electronic annotation

Genes annotated directly (4):
- ATF4: part of, IBA; IEA
- CREB1 (cAMP responsive element binding protein 1): part of, IBA; IEA
- CREM (cAMP responsive element modulator): part of, IBA
- ATF1: part of, IBA

GO term: ATF4-CREB1 transcription factor complex
Transcription factor complex consisting of ATF4 and CREB1 subunits that is capable of binding to cAMP response element (CRE) (consensus: 5'-GTGACGT[AC][AG]-3') as part of the positive regulation of transcription. Regulatory targets include the GRP78 (HSPA5) promoter in humans, whose activation by this complex is part of the ER stress response pathway.
Identifier: GO:1990589
Parent terms: is a RNA polymerase II transcription regulator complex
